Gene list: Norovirus Hu/GII.4/Ohio/7G/2012/USA major capsid protein
Species: Homo sapiens
Database: Enrichr library Virus-Host PPI P-HIPSTer 2020
Set type: human proteins that interact, or are predicted to interact, with a virus or viral protein
Resource: http://phipster.org/

Genes (41):
SQSTM1, GAPDH, LILRB2, CD8A, TERF2, CSNK2A1, YWHAE, EZR, FN1, YWHAH, RAD23B, UBC, IGSF8, SRC, ARHGEF4, SIRT1, YWHAZ, KIR3DS1, GRB2, STAT3, AP2A1, BAG3, SFN, NPM1, STAT1,
ITGA4, YWHAB, EP300, BRCA1, VCAM1, APP, YWHAQ, ATM, PFAS, MSN, LILRB1, UBD, YWHAG, TERF1, TARS1, FLNA
